# PMC3068086__F6

Organism: Homo sapiens
Source: Harmonizome dataset PFOCR Pathway Figure Associations 2024
Set type: pathway
Association: protein-pathway associations extracted from figures in published literature
Measurement: association by literature curation

Branches of MAPK pathway significantly enriched in CD4+ T cells from the LTNP group (BDL versus LTNP) (Pathway Figure Optical Character Recognition, )

Genes (12):
- CD4 (CD4 molecule)
- CDC42 (cell division cycle 42)
- CREBBP (CREB binding lysine acetyltransferase)
- FOS (Fos proto-oncogene, AP-1 transcription factor subunit)
- GRB2 (growth factor receptor bound protein 2)
- HRAS (HRas proto-oncogene, GTPase)
- JUN (Jun proto-oncogene, AP-1 transcription factor subunit)
- MAP2K3 (mitogen-activated protein kinase kinase 3)
- MAP2K7 (mitogen-activated protein kinase kinase 7)
- MAPK9 (mitogen-activated protein kinase 9)
- NFATC3 (nuclear factor of activated T cells 3)
- NFKBIA (NFKB inhibitor alpha)

Study: PMC3068086
Link: https://pfocr.wikipathways.org/figures/PMC3068086__F6.html
